Organism: Caenorhabditis elegans
Source: WormBase anatomy annotations

Genes expressed here (5):
- dpy-31 (Zinc metalloproteinase dpy-31): WBPaper00035910
- ets-4 (Transcription factor ets-4): WBPaper00004512
- itx-1 (InTestinal NeureXin-like): WBPaper00037763
- pdfr-1 (Calcitonin receptor-like protein 1): WBPaper00041718
- ptr-10 (SSD domain-containing protein): WBPaper00031917

Genes expressed here: WBPaper00034741 (4):
- inx-5 (Innexin-5)
- inx-13 (Innexin)
- inx-12 (Innexin-12)
- unc-7 (Innexin;Innexin unc-7)

Structure: OLLsoR
Lateral outer labial socket
Identifier: WBbt:0004440
Parent terms: is a OL socket cell; part of anterior ganglion (post); part of OL lateral right sensillum
